PD083745
Homo sapiens, Probes & Drugs

Targets (8):
- APP (amyloid beta precursor protein): biochemical pActivity 5.02
- CYP2C9 (cytochrome P450 family 2 subfamily C member 9): biochemical pActivity 5.04
- CYP3A4 (cytochrome P450 family 3 subfamily A member 4): biochemical pActivity 5.19
- HDAC1 (histone deacetylase 1): cellular pActivity 5.73
- HDAC11 (histone deacetylase 11): cellular pActivity 5.39
- HDAC2 (histone deacetylase 2): cellular pActivity 5.19
- HDAC6 (histone deacetylase 6): cellular pActivity 7.54
- HDAC8 (histone deacetylase 8): cellular pActivity 5.76
